# calcinosis

Organism: Xenopus laevis
Source: Alliance of Genome Resources disease annotations
Evidence codes: IEA electronic annotation

A calcium metabolism disease that is the result of the formation of calcium deposits in any soft tissue.

Associated genes (21):
- bglap.S (bone gamma-carboxyglutamate protein S homeolog): marker via orthology, IEA based on BGLAP (Hsa)
- bmp4.L (bone morphogenetic protein 4 L homeolog): marker via orthology, IEA based on BMP4 (Hsa)
- bmp4.S (bone morphogenetic protein 4 S homeolog): marker via orthology, IEA based on BMP4 (Hsa)
- cd40.L (CD40 molecule, TNF receptor superfamily member 5 L homeolog): marker via orthology, IEA based on CD40 (Hsa)
- cd40.S (CD40 molecule, TNF receptor superfamily member 5 S homeolog): marker via orthology, IEA based on CD40 (Hsa)
- cd40lg.L (CD40 ligand (TNF superfamily, member 5, hyper-IgM syndrome) L homeolog): marker via orthology, IEA based on CD40LG (Hsa)
- cd40lg.S (CD40 ligand (TNF superfamily, member 5, hyper-IgM syndrome) S homeolog): marker via orthology, IEA based on CD40LG (Hsa)
- ctnnb1.L (catenin beta 1 L homeolog): marker via orthology, IEA based on CTNNB1 (Hsa)
- ctnnb1.S (catenin beta 1 S homeolog): marker via orthology, IEA based on CTNNB1 (Hsa)
- enpp1.L (ectonucleotide pyrophosphatase/phosphodiesterase 1 L homeolog): implicated via orthology, IEA based on ENPP1 (Hsa)
- erbb2.L (erb-b2 receptor tyrosine kinase 2 L homeolog): marker via orthology, IEA based on ERBB2 (Hsa)
- erbb2.S (erb-b2 receptor tyrosine kinase 2 S homeolog): marker via orthology, IEA based on ERBB2 (Hsa)
- gpx1.L (glutathione peroxidase 1 L homeolog): implicated via orthology, IEA based on GPX1 (Hsa)
- gpx1.S (glutathione peroxidase 1 S homeolog): implicated via orthology, IEA based on GPX1 (Hsa)
- mgp.L (matrix Gla protein L homeolog): implicated via orthology, IEA based on MGP (Hsa)
- mgp.S (matrix Gla protein S homeolog): implicated via orthology, IEA based on MGP (Hsa)
- mthfr.L (methylenetetrahydrofolate reductase (NAD(P)H) L homeolog): implicated via orthology, IEA based on MTHFR (Hsa)
- mthfr.S (methylenetetrahydrofolate reductase (NAD(P)H) S homeolog): implicated via orthology, IEA based on MTHFR (Hsa)
- pla2g7.L (phospholipase A2 group VII L homeolog): implicated via orthology, IEA based on PLA2G7 (Hsa)
- sparc.L (secreted protein, acidic, cysteine-rich (osteonectin) L homeolog): marker via orthology, IEA based on SPARC (Hsa)
- sparc.S (secreted protein, acidic, cysteine-rich (osteonectin) S homeolog): marker via orthology, IEA based on SPARC (Hsa)

Further genes annotated to more specific terms (64):
- il6.S (interleukin 6 S homeolog)
- fbn1.S (fibrillin 1 S homeolog)
- rnaseh2b.L (ribonuclease H2 subunit B L homeolog)
- pdgfb.S (platelet derived growth factor subunit B S homeolog)
- jam2.L (junctional adhesion molecule 2 L homeolog)
- kl.S (klotho S homeolog)
- lbr.L (lamin B receptor L homeolog)
- naa60.L (N(alpha)-acetyltransferase 60, NatF catalytic subunit L homeolog)
- fgf23.L (fibroblast growth factor 23, gene 1 L homeolog)
- lsm11.S (LSM11, U7 small nuclear RNA associated S homeolog)
- galnt3.S (polypeptide N-acetylgalactosaminyltransferase 3 S homeolog)
- galnt3.L (polypeptide N-acetylgalactosaminyltransferase 3 L homeolog)
- xpr1.S (xenotropic and polytropic retrovirus receptor 1 S homeolog)
- xpr1.L (xenotropic and polytropic retrovirus receptor 1 L homeolog)
- cmpk2.L (cytidine monophosphate (UMP-CMP) kinase 2, mitochondrial L homeolog)
- ammecr1.L (AMMECR nuclear protein 1 L homeolog)
- notch1.S (notch 1 receptor S homeolog)
- slc20a2.S (solute carrier family 20 (phosphate transporter), member 2 S homeolog)
- slc34a2.L (solute carrier family 34 member 2 L homeolog)
- fgf23.S (fibroblast growth factor 23, gene 1 S homeolog)
- ammecr1.S (AMMECR nuclear protein 1 S homeolog)
- lbr.S (lamin B receptor S homeolog)
- abcc6.L (ATP binding cassette subfamily C member 6 L homeolog)
- rrp12.S (ribosomal RNA processing 12 homolog S homeolog)
- cenpc.L (centromere protein C L homeolog)
- fam20a.L (family with sequence similarity 20 member A L homeolog)
- kl.L (klotho L homeolog)
- tnfrsf11b.S (tumor necrosis factor receptor superfamily member 11b S homeolog)
- clcn5.L (chloride channel, voltage-sensitive 5 L homeolog)
- cmpk2.S (cytidine monophosphate (UMP-CMP) kinase 2, mitochondrial S homeolog)
- fgf23.2.L (fibroblast growth factor 23, gene 2 L homeolog)
- ocln.S (occludin S homeolog)
- ocln.L (occludin L homeolog)
- pik3r1.L (phosphoinositide-3-kinase regulatory subunit 1 L homeolog)
- tnfrsf11b.L (tumor necrosis factor receptor superfamily member 11b L homeolog)
- phactr1.L (phosphatase and actin regulator 1 L homeolog)
- rnaseh2a.L (ribonuclease H2 subunit A L homeolog)
- nt5e.S (5'-nucleotidase, ecto (CD73) S homeolog)
- phactr1.S (phosphatase and actin regulator 1 S homeolog)
- ifih1.L (interferon induced, with helicase C domain 1 L homeolog)
- fgf23.2.S (fibroblast growth factor 23, gene 2 S homeolog)
- samhd1.S (SAM domain and HD domain 1 S homeolog)
- pdgfb.L (platelet derived growth factor subunit B L homeolog)
- jam2.S (junctional adhesion molecule 2 S homeolog)
- fam20a.S (family with sequence similarity 20 member A S homeolog)
- fam20a.2.S (family with sequence similarity 20 member A gene 2 S homeolog)
- gsn.S (gelsolin S homeolog)
- naa60.S (N(alpha)-acetyltransferase 60, NatF catalytic subunit S homeolog)
- fam20a.2.L (family with sequence similarity 20 member A gene 2 L homeolog)
- rrp12.L (ribosomal RNA processing 12 homolog L homeolog)
- gsn.L (gelsolin L homeolog)
- myorg.S (myogenesis regulating glycosidase S homeolog)
- samhd1.L (SAM domain and HD domain 1 L homeolog)
- slc34a2.S (solute carrier family 34 member 2 S homeolog)
- pik3r1.S (phosphoinositide-3-kinase regulatory subunit 1 S homeolog)
- nt5e.L (5'-nucleotidase, ecto (CD73) L homeolog)
- slc20a2.L (solute carrier family 20 (phosphate transporter), member 2 L homeolog)
- fbn1.L (fibrillin 1 L homeolog)
- notch1.L (notch 1 receptor L homeolog)
- adar.S (adenosine deaminase, RNA-specific S homeolog)
- il6.L (interleukin 6 L homeolog)
- myorg.L (myogenesis regulating glycosidase L homeolog)
- rnaseh2c.L (ribonuclease H2 subunit C L homeolog)
- pdgfrb.S (platelet-derived growth factor receptor, beta polypeptide S homeolog)

Identifier: DOID:182
Synonyms: calcinoses; Microcalcification; Microcalcifications; Microcalcinoses; Microcalcinosis; pathologically calcified structure
Parent terms: is a calcium metabolism disease
Child terms with annotated genes: CREST syndrome (3); basal ganglia calcification (25); hyperphosphatemic familial tumoral calcinosis (8); hereditary arterial and articular multiple calcification syndrome (8); Greenberg dysplasia (2); pulmonary alveolar microlithiasis (2); nephrocalcinosis (9); Pseudo-TORCH Syndrome (2); Calcification of Aortic Valve (4); Vascular Calcification (2)
